Disease: central precocious puberty 2
Species: Mus musculus
Database: Alliance of Genome Resources disease annotations
Description: A central precocious puberty that has material basis in heterozygous mutation on the paternal allele of the MKRN3 gene on chromosome 15q11.2.
Identifier: DOID:0112309
Synonyms: CPPB2; MKRN3-RELATED CONDITION; MKRN3-RELATED DISORDERS
Parent terms: is a autosomal dominant disease; is a central precocious puberty
Evidence codes: IEA electronic annotation; TAS traceable author statement

Associated genes (1):
- Mkrn3 (makorin, ring finger protein, 3): implicated, TAS (Mkrn3<em1Rhu>) PMID:34692086 | implicated via orthology, IEA based on MKRN3 (Hsa)
